Organism: Candidozyma auris
Source: Gene Ontology annotations
Aspect: molecular function
Evidence codes: IEA electronic annotation

Genes annotated directly (1):
- CJI97_000809: enables, IEA

GO term: glucose-6-phosphate isomerase activity
Catalysis of the reaction: alpha-D-glucose 6-phosphate = beta-D-fructose 6-phosphate.
Identifier: GO:0004347
Parent terms: is a intramolecular oxidoreductase activity, interconverting aldoses and ketoses
